Regulon: MYB17 binding targets
Species: Arabidopsis thaliana
Database: Plant Cistrome DAP-seq (O'Malley et al. 2016)
Family: MYB
Product: myb domain protein 17
GEO sample: GSM1925432
Assay: DAP-seq on PCR-amplified, unmethylated leaf genomic DNA
Peaks: 1081
Target rule: peak summit from 1,000 bp upstream to 200 bp downstream of the gene start

Genes with a peak near their start (390):
4CL3, ABCB1, ABCG2, ABCG26, ACR6, ADT5, ADT6, APR1, arpc2b, AT1G01350, AT1G01880, AT1G01890, AT1G06000, AT1G06002, AT1G06010, AT1G07220, AT1G08040, AT1G11230, AT1G11360, AT1G11850, AT1G12180, AT1G12451, AT1G12460, AT1G16310, AT1G16350,
AT1G18265, AT1G19190, AT1G20220, AT1G21530, AT1G24360, AT1G25530, AT1G26218, AT1G27900, AT1G28610, AT1G28680, AT1G29880, AT1G31710, AT1G35830, AT1G36675, AT1G44970, AT1G47970, AT1G48570, AT1G48990, AT1G49390, AT1G51530, AT1G52630, AT1G54610, AT1G55210, AT1G55546, AT1G58170,
AT1G63295, AT1G66810, AT1G66820, AT1G67670, AT1G67700, AT1G68440, AT1G69080, AT1G71691, AT1G71970, AT1G72200, AT1G72240, AT1G73655, AT1G75800, AT1G80865, AT2G01010, AT2G01020, AT2G01021, AT2G01023, AT2G03913, AT2G04400, AT2G07981, AT2G08986, AT2G14520, AT2G14692, AT2G14760,
AT2G14860, AT2G14870, AT2G16586, AT2G17680, AT2G19350, AT2G23910, AT2G24310, AT2G24700, AT2G26130, AT2G26200, AT2G27285, AT2G27700, AT2G28940, AT2G29040, AT2G29600, AT2G30150, AT2G30850, AT2G33705, AT2G36290, AT2G36295, AT2G36881, AT2G37190, AT2G37478, AT2G37480, AT2G41170,
AT2G42860, AT2G42990, AT2G43160, AT2G43720, AT2G45300, AT2G45750, AT2G46320, AT2G46550, AT3G01980, AT3G02880, AT3G03150, AT3G03160, AT3G04300, AT3G05600, AT3G05602, AT3G06105, AT3G08630, AT3G09010, AT3G09980, AT3G11320, AT3G11395, AT3G12900, AT3G13590, AT3G14360, AT3G15010,
AT3G16940, AT3G17130, AT3G19390, AT3G22540, AT3G23460, AT3G25795, AT3G27570, AT3G27600, AT3G28750, AT3G29630, AT3G33528, AT3G33530, AT3G45580, AT3G48880, AT3G49450, AT3G50840, AT3G51230, AT3G53100, AT3G54085, AT3G54250, AT3G57110, AT3G58440, AT3G58450, AT3G63445, AT4G04750,
AT4G11680, AT4G11690, AT4G13790, AT4G17975, AT4G19570, AT4G19980, AT4G20230, AT4G21630, AT4G21640, AT4G22110, AT4G22753, AT4G23500, AT4G24130, AT4G24975, AT4G25707, AT4G26880, AT4G27020, AT4G27190, AT4G27570, AT4G28290, AT4G28450, AT4G28460, AT4G29030, AT4G30470, AT4G34550,
AT4G34960, AT4G35220, AT4G36648, AT4G39530, AT4G39756, AT4G39970, AT4G40045, AT5G01020, AT5G01870, AT5G02090, AT5G02580, AT5G05640, AT5G05985, AT5G07400, AT5G07570, AT5G09820, AT5G09840, AT5G10160, AT5G10340, AT5G13720, AT5G14150, AT5G14160, AT5G14410, AT5G15870, AT5G15880,
AT5G16330, AT5G16920, AT5G17090, AT5G18150, AT5G19060, AT5G19440, AT5G20500, AT5G22020, AT5G23750, AT5G23830, AT5G24760, AT5G27370, AT5G27889, AT5G27890, AT5G28500, AT5G29054, AT5G36920, AT5G40140, AT5G43690, AT5G47250, AT5G47260, AT5G47400, AT5G47700, AT5G47710, AT5G49900,
AT5G53570, AT5G53710, AT5G53720, AT5G55340, AT5G55860, AT5G58530, AT5G60060, AT5G62210, AT5G66120, AT5G66310, ATCAD4, ATDAD1, ATKDSA2, ATPXG2, ATR2, ATRAD17, BCAT-1, BCAT4, BCE2, BIO1, C4H, CAM2, CAM9, CB5-B, CBL,
CBR, CCoAOMT1, CDF1, CHIL, CHX21, chx28, cICDH, CIPK18, CKS, CM1, CP12-3, CP29, cpHsc70-2, cPT5, CSA1, CXE12, CYP71A28, CYP83A1, DET1, DFB, DHNAT1, DHS1, DJ1F, EDA4, EDA9,
EMB1080, EMB1135, EMB1144, ERD9, ESP, F3H, FADA, FER, GAS41, GH9B5, GRP20, GSH2, GSTF9, GSTU20, GUN1, HB-3, HCT, HMGB5, HSP93-III, KAT5, KCS10, KUP5, LIN2, LNO1, LOG5,
LPR1, LysoPL2, MAMI, MAPR3, MAT3, MEE32, MFP2, MIOX1, MIR167b, MIR167d, MIR396b, MIR866, MKP2, MS2, MT1C, MTHFR2, MYB3, MYB84, NAC006, NAC058, NAC096, NEK5, NF-YA6, NIP7;1, NRT2.3,
NRT2.6, OFP15, OFP5, ORP1B, PAL1, PAL2, PAL4, PAP29, PBL1, PHT2;1, PLA2-ALPHA, Pnsl5, PRA1.A2, PRA1.A3, PROPEP3, PSD3, QRT3, RAD52-2, RANGAP1, RBOHA, RER1, RHA3B, RLK902, ROP1, RPS5,
RWA4, RWP1, SAM-2, SAM1, SAPX, SBTI1.1, SCL30, scpl10, SEN1, SGB1, SHM4, SHS1, SK2, sks5, SMT1, SNOR108, SOT17, SPL4, TIL1, TLP1, TPX1, TRN2, TRP1, TSA1, TSB1,
TT4, UBQ9, UGT78D3, UGT89B1, UMAMIT36, UNE18, VPS45, VSR2, WAKL6, WNK4, WRKY24, WRKY56, XBAT34, YLS5, ZAT6
